Organism: Homo sapiens
Source: ChIP-Atlas target genes
Method: ChIP-seq peaks within 5 kb of the transcription start site, averaged over public experiments; at most 1,000 genes are listed

Genes ranked by mean peak score (1000):
NPAS4, IQSEC3, XKR7, INSM2, FRG2C, NKX1-1, LIN28A, HTR5A, MTRNR2L1, MTRNR2L2, MSH3, DHFR, FAM24A, FRG2, RAB37, CPLX2, SMIM17, GLRA1, CELSR3, L1CAM, APEH, KCNH7, CHGB, MTRNR2L8, BARHL1,
DUX4, RTBDN, EPHA10, LHFPL5, SNAP25, DLGAP3, MAPK8IP2, ABCC6, HPCA, HES3, DNAJC6, SIGLEC10, CCDC200, SCFD1, GDAP1L1, CCDC92B, FAM227B, DTWD1, SST, ANK1, GTF3C3, H4C12, SCRT1, MYT1, SNRPB2,
STX16, KCNK12, SLC39A3, DTD2, PTPRN, HECTD1, IPO4, DCP1A, RWDD1, SLC25A21, ANKRD36, NPPB, LRRC59, NTSR2, CNOT3, MRPL21, IGHMBP2, NBPF1, KANSL3, FER1L5, CHRNB2, DDX1, RANBP3, UNC80, STMN3,
RTEL1, COMT, POLR2J3, DHRS4L2, NUF2, PCNA, OGDHL, THOC3, MED23, PEX3, ADAT2, C14orf119, ACIN1, PTPRS, ENOSF1, MTF2, SRRM3, CDIP1, METTL9, INTS12, GSTCD, VGF, MOB4, EIF4A3, DCAF10,
CYB5R4, RFC1, ZSCAN30, NSFL1C, NOL7, PET117, KAT14, CCDC88A, HDAC4, LDAH, G2E3, HEMK2, RABGGTA, MRPL44, TMEM186, PMM2, EXD1, CHP1, NDUFAF5, ESF1, GCFC2, MRPL3, RNF103-CHMP3, RMND5A, NME1-NME2,
NME1, SLC12A5, TRDMT1, NHLRC1, PSMF1, CCNL1, PHF3, PDE6D, COPS7B, PMS2, AIMP2, USP30, SCGN, BRMS1L, ZPBP2, IKZF3, FRA10AC1, AAR2, CTNNB1, MTIF2, CASC3, SLC24A1, INTS14, PSME3, WASHC2C,
SPATA25, NEURL2, CTSA, COMMD2, HEATR5A, CPPED1, CDK5RAP1, POLE4, PRMT5, GRM1, EAPP, RTF2, TEFM, TATDN3, NSL1, MRPL40, HIRA, SRSF2, NCOA5, MFSD11, MARCHF7, TMEM106B, SCRT2, RIMOC1, TSEN15,
RPS7, POLR3E, CTR9, SNAP47, PLEKHM3, JMJD4, SNRPB, CFL2, TMA16, HDAC2, KDM3A, WTAP, SOD2, CMTR2, SDR39U1, C14orf93, RBL1, LIMS1, ANKRD36C, DPY19L4, TRIP4, TMEM18, TSPAN10, NPLOC4, SLC7A6OS,
RBBP9, PRMT7, LAMP1, KATNA1, SCAMP5, MRPL53, FAM177A1, ANKEF1, ACSL3, AATF, TMEM242, LEMD3, NRL, GTF2H2, MMP24, USPL1, PIGF, HMGB1, CRIPT, TSLIG3B, TMEM181, TM9SF1, SMARCAL1, MARCHF4, VWC2L,
TMX4, PGRMC2, EXOSC6, CSTF1, AURKA, ALG1, LTB4R, CIDEB, OPRL1, LKAAEAR1, ZCCHC7, HM13, DCAF11, DYNLT2, ERMARD, STAT1, SRSF6, PHF20, METTL15, KIF18A, ZNF337, VTA1, SLC44A1, NMBR, NDUFS7,
PGBD5, FITM2, NEUROD1, ZFP1, MBIP, FANCL, COG7, MRPL39, HSPE1-MOB4, HSPE1, HSPD1, SNX17, SF3A3, MIA2, FUS, EIF2B4, UBE2Q1, RAD50, H4C11, TACO1, BCL7B, LTV1, TRMT6, RSPH3, NDUFA12,
MCM8, FAM187A, EFTUD2, DNAAF19, TCAIM, PRKRA, PJVK, PHOSPHO2, CFAP210, TSEN54, MIPOL1, EIF2S2, CASKIN2, SNX5, ROMO1, NFS1, MGME1, HS3ST2, PEX39, GPR158, IDH3B, RRN3, MRS2, GTF2H2C, COMMD1,
CCT4, XRN2, SEC23A, GEMIN2, ARL6IP1, NOB1, LDHA, GTF2H2C_2, RARS1, PRORP, PPP2R3C, OR2T1, GINS1, IFT38, C16orf90, TTLL4, TOP1, MTX2, MFF, DHRS4, TUBGCP3, TIGD1, EIF4E2, CDKN1A, AHI1,
TTPAL, TRAPPC6B, PNN, GOT2, ZNF84, GDAP1, ACTR5, RTTN, PCMTD2, CRH, LUC7L, STAT3, NMNAT1, MRPS23, LZIC, ZNF165, TOP3B, SMIM26, MPHOSPH10, MCEE, CCDC43, AMZ2, PCK2, MXD1, HBQ1,
HBA1, DNAJC10, MRTFB, SRP54, E2F6, SAYSD1, RPS15A, SLX9, TMEM41A, SEZ6L2, NOC3L, ASPHD1, ZSCAN9, WDR11, USP40, TSN, RSL1D1, NUBP1, ZC3H6, TMEM222, SRSF10, SLC35A3, PSMD3, TMX1, RGPD8,
RGPD6, RGPD5, NET1, CDC16, SLC30A6, GORASP2, DHDDS, TMEM230, SUPT3H, RDH14, PCNX4, NAT10, HINT3, ABCF1, POLR2C, ZNF71, WDR36, GOSR2, COL23A1, PCID2, CUL4A, CLTC, STK25, P4HA1, FBXO33,
EFCAB13, DRG2, ZFHX2, THTPA, RMDN2, PPP1CB, MPHOSPH6, GMNN, CLK1, VRK2, CERS6, C10orf88, PTPN2, CHGA, PELI1, EIF2B3, CPNE4, TRMU, RAB5IF, NCOA3, MRPL58, LOC389831, HHATL, DMTF1, NHEJ1,
MRPS5, MANBAL, STX18, RAD54L2, ERCC4, BBS5, ANKRD36B, ZNF23, ZKSCAN8, ITGB3BP, EFCAB7, SPOP, RPS6, SURF6, SPATC1L, PRMT8, PAAF1, NAGK, HAUS4, FOXJ3, COA4, ANKAR, TRIM67, RBM12, CPNE1,
CDK5RAP3, AURKAIP1, WDR35, USP17L15, EDEM2, CWC25, TANK, LRP2BP, ANKRD37, PYURF, PMS1, PIGY, ORMDL1, MRPS31, LATS1, HERC3, EXOC2, DUS2, DDX28, SNRPD1, COPS8, BUD13, XPC, OXA1L, LSM3,
CSE1L, UGGT1, ENO1, CCNC, SEC62, RUNDC3A, RPL5, GCA, ZNF76, TRIM44, PANK2, ATIC, ZFYVE27, MNAT1, DHX40, TMEM182, SPNS1, SLC67A2, ABCA3, RBM28, KIZ, GSTA4, ARL4D, STK4, RBM45,
PDE11A, SARAF, NUP153, DNAJA1, APTX, CHD8, ZC3H15, UCKL1, SGF29, SEC14L1, CAND1, ASNSD1, ASDURF, RPL31, PDE4C, TSFM, WDR89, TRIM26, TANGO6, CDC73, TCFL5, SRSF11, NFATC4, DYNC2LI1, WFDC3,
SCAND1, SAR1B, DNTTIP1, ZNG1B, PSMB5, GZF1, DR1, C6orf62, CRLS1, C17orf75, BAZ1A, AMMECR1L, VPS33A, ZNG1A, NDUFC2-KCTD14, NDUFC2, TUBD1, TAMM41, RPS6KB1, PTPN4, NAPB, FAM53C, DHRS4L1, CDC25C, PKIG,
NAE1, COPS7A, ATP5MC2, TBCD, PSMD14, NOP9, EIF3C, DHRS1, CRBN, AP3S2, TOE1, PSMD12, NABP1, MUTYH, DSN1, CEP20, C16orf46, EIF2D, CEP350, ABT1, UBR2, SNF8, LCMT1, ATP5F1E, ZNF212,
XYLB, RANBP2, LOC112694756, IFNAR1, ACTL6B, TRIM27, PFDN4, NPIPB9, LSM12, G6PC3, NME6, NGDN, HDDC2, AARS2, ZNF780B, ZNF292, THUMPD2, SYP, SHOX2, RSRC1, RPP21, C19orf53, PDHB, NUDT15, MTERF1,
ERCC5, CALM2, BZW1, ZNF589, WDR43, MTHFD2, CCNY, ARL14EP, AP5S1, XKR4, LRRC40, FANCF, COPB1, TUBE1, SLC9B1, SCNN1G, PSMA6, NAA20, HAAO, FAM229B, EEF2K, ZNFX1, SMIM8, RMDN1, KAT5,
H4C3, H1-6, SUMO1, SPAG16, SLC6A12, PCSK9, NUP54, MKS1, KNOP1, IQCK, HNRNPA1L2, H4C15, H4C14, EDC4, ANKRD34C, ZSCAN26, ZSCAN12, WWOX, TBC1D13, PIGU, MDP1, GOPC, CHMP4A, CCDC59, ZP3,
IFT70A, TRIAP1, TMEM101, RPL37, NXF1, GPN1, FUCA2, EIF3CL, EEA1, DNAH14, CDC5L, CCDC121, TXNDC9, THUMPD1, SNRNP200, SLBP, PALB2, IFNGR1, EIF5B, DCTN5, DARS1, NUS1, DDX19A, CYCS, TRA2A,
FASTKD4, PKP4, NUCLEOLIN, MORN2, ESYT3, DHX57, DDX18, CCDC148, ARHGAP5, MRM3, GLOD4, APMAP, ZNF622, PCIF1, KIFC1, KCTD2, COCH, CFAP20, ATP5PD, ATP5MC3, TBC1D19, SEZ6, KIF16B, CNPY3, CCNDBP1,
ABHD12, TOX4, ST8SIA3, RAB2B, AKAP1, ACBD6, TMEM169, TINF2, SUPT7L, SLC4A1AP, PROCR, PECR, DCTN1, CIMIP6, TRPC4AP, SPTSSA, SMIM10L1, PRH1-TAS2R14, MYH7B, GSS, ZNF425, ZNF398, SVOP, SLC35F5, SETD9,
RBSN, RBM18, MRRF, ZNF184, STAM2, NFAT5, ITGAV, ABCA5, RPTOR, KDM8, HACE1, UFL1, TRMT61B, SDCBP, MFSD1, EXD2, DYNC2I1, CRYM, SMG1, SELENOT, PPP1R3E, DHX9, LOC102724652, CRYAA, TDP2,
PEDS1-UBE2V1, PEDS1, NFE2L2, MRPL52, LRRC57, LRCH3, HAUS2, GPCPD1, CHRM4, CEP135, ACOT13, ZSWIM7, TTC19, PTP4A2, PPP1R3C, OLA1, MRPL19, PPM1D, OR6B2, NDUFA10, NANP, ETV4, CDC27, ATRN, ANAPC1,
ACYP2, TCAF2, RETSAT, RALGAPB, PREPL, CZIB, CCT2, CAMKMT, ZNF451, PBK, OSBPL8, HEXA, FN3K, CYP20A1, ZNF219, TMEM253, SMARCD2, MICU2, C7orf25, ATAD5, USP17L5, USP17L30, USP17L29, USP17L28, USP17L27,
USP17L26, USP17L25, USP17L24, FAABTP, IMPDH2, GMCL1, DCP1B, CNIH1, ZNG1E, ZNG1C, AGL, STMP1, SNRPC, RPL10A, PDE8A, ITFG2, DYNC1I2, DHX8, AHCY, SULT6B1, SCO1, MRPL17, MCAT, KPNB1, GID8,
FBXW8, DIDO1, CEBPZOS, ADPRM, ZNF335, UBOX5, TNFRSF21, H3C3, H2BC3, FASTKD5, CBX1, SERINC3, OPA1, MFAP3, GFPT1, GALK2, FAM47E-STBD1, FAM47E, FAM114A2, CRNKL1, CFAP61, BMS1, ZNF397, SLC33A1, L3HYPDH,
JKAMP, ASCC1, ANAPC16, WDR74, UTP18, TBC1D32, RAF1, NDUFAF1, NBN, MBTD1, DPP8, DDX41, ZHX3, TTC21B, RNF130, RINT1, PRRC2B, PRR3, NOTCH2NLA, GNL1, GFM1, CFAP410, ABCD3, SKIC2, NELFE,
FAM133B, DHRS2, C20orf96, ARL6, ANO10, ABHD5, VPS16, STRN, RPL37A, RESP18, PCYOX1, PCED1A, OPRM1, NLE1, NDUFV2, MRPS18C, HELQ, MTRFR, ZNF232, USP6, TPX2, REXO5, NFKBIA, EXO5, ERI2,
EPM2A, DNAJC19, TRAF6, TP53BP2, RPIA, RAG1, PCTP, MMADHC, MATCAP1, EXOC3L1, CCDC150, ACAD9, TTC7A, TRIM25, STK38, POLR3G, MCFD2, MBLAC2, CNTRL, CCDC57, C5, VCPKMT, TTC4, SLC36A4, PNPO,
HARS2, HARS1, BIRC2, SEC61G, PLD6, LYPLAL1, KIAA1586, IST1, INTS2, HEXD, TOMM5, TARDBP, PRMT2, ODC1, FZD5, FAN1, SACK1D, DYNLT1, CRKL, ATP6V1C1, THADA, SRSF1, SPRYD7, SHQ1, LAMTOR5,
AGK, USP14, UQCC1, UBE2Z, SEC11A, POLG2, IRF9, CCNT2, C6orf89, TMEM237, STEAP1, SGO2, ICE2, FANCD2, ERCC6L2, UNC50, UBE2D3, RPLP1, METTL3, COA5, CISD2, C2orf69, ZSCAN22, BAIAP2, AP1AR,
UCHL5, SNRNP48, RO60, RNASEH1, PIKFYVE, MRPS15, LMCD1, DDX50, ZNF300, ZC3H14, MTHFSD, MRTO4, GBE1, EMC1, TOMM34, TMEM216, PIK3R3, PDXDC1, NOTCH2NLC, KLHL20, DTWD2, ZNF148, WASHC1, SECISBP2L, RMND1

Factor: ZNF333 (zinc finger protein 333)
